# locomotory exploration behavior

Organism: Rattus norvegicus
Source: Gene Ontology annotations
Aspect: biological process
Evidence codes: IEA electronic annotation; IMP mutant phenotype; ISO sequence orthology; ISS sequence or structural similarity

The specific movement from place to place of an organism in response to a novel environment.

Genes annotated directly (16):
- Apoe (apolipoprotein E): involved in, ISO
- Atp1a2 (ATPase Na+/K+ transporting subunit alpha 2): involved in, IEA; ISO
- Bloc1s6 (biogenesis of lysosomal organelles complex 1 subunit 6): involved in, IEA
- Crbn (cereblon): involved in, IEA; ISO
- Crhr1 (corticotropin releasing hormone receptor 1): involved in, IMP PMID:9299637
- Dlg4 (discs large MAGUK scaffold protein 4): involved in, ISS; ISO
- Drd4 (dopamine receptor D4): involved in, ISS; ISO
- Fmr1 (fragile X messenger ribonucleoprotein 1): involved in, IMP PMID:36536454
- Lrrk2 (leucine-rich repeat kinase 2): involved in, ISS; IEA; ISO
- Nlgn2 (neuroligin 2): involved in, ISS; IEA; ISO
- Npy2r (neuropeptide Y receptor Y2): involved in, IMP PMID:23639035
- Penk (proenkephalin): involved in, IMP PMID:23368426
- Shank3 (SH3 and multiple ankyrin repeat domains 3): involved in, ISS; ISO
- Slc4a7 (solute carrier family 4 member 7): involved in, ISO
- Tuba1a (tubulin, alpha 1A): involved in, ISO
- Ube3a (ubiquitin protein ligase E3A): involved in, IMP PMID:32066685

Genes annotated directly: acts upstream of or within, ISO (9):
Crh, Dpp4, Gad1, Grn, Lsamp, Myg1, Prkce, Slc4a10, Tnr

Identifier: GO:0035641
Parent terms: is a locomotory behavior; is a exploration behavior
